# fertilization

Organism: Xenopus laevis
Source: Gene Ontology annotations
Aspect: biological process
Evidence codes: IEA electronic annotation; ISS sequence or structural similarity

The union of gametes of opposite sexes during the process of sexual reproduction to form a zygote. It involves the fusion of the gametic nuclei (karyogamy) and cytoplasm (plasmogamy).

Genes annotated directly (2):
- nell2.L (neural EGFL like 2 L homeolog): acts upstream of or within, ISS
- ovch1.L (ovochymase 1 L homeolog): acts upstream of or within, IEA

Further genes annotated to more specific terms (4):
- spa17.S (sperm autoantigenic protein 17 S homeolog)
- spam1.L (sperm adhesion molecule 1 (PH-20 hyaluronidase, zona pellucida binding) L homeolog)
- zp2.L (zzona pellucida glycoprotein 2 L homeolog)
- zpbp2.L (zona pellucida binding protein 2 L homeolog)

Identifier: GO:0009566
Synonyms: syngamy
Parent terms: is a reproductive process; part of sexual reproduction
Child terms with annotated genes: single fertilization (4)
